# germ-line stem cell population maintenance

Organism: Macaca mulatta
Source: Gene Ontology annotations
Aspect: biological process
Evidence codes: IEA electronic annotation

Any process by which an organism or tissue maintains a population of germ-line stem cells.

Genes annotated directly (3):
- NANOS2 (nanos C2HC-type zinc finger 2): involved in, IEA
- PIWIL2 (piwi like RNA-mediated gene silencing 2): involved in, IEA
- ZIC3 (Zic family member 3): involved in, IEA

Identifier: GO:0030718
Parent terms: is a stem cell population maintenance
